Transcription factor: EGR2 (early growth response 2) (part 2 of 4)
Species: Homo sapiens
Database: TFLink, small- and large-scale evidence

Targets, continued:
EDDM13, EDEM1, EDEM2, EDEM3, EDF1, EDIL3, EDRF1, EEA1, EED, EEF1A1, EEF1A2, EEF1AKMT2, EEF1AKMT3, EEF1AKMT4, EEF1AKMT4-ECE2, EEF1D, EEF1G, EEF2, EEF2K, EEF2KMT, EEFSEC, EEIG1, EEIG2, EEPD1, EFCAB11,
EFCAB12, EFCAB13, EFCAB14, EFCAB3, EFCAB5, EFCAB6, EFCAB7, EFCAB8, EFCC1, EFEMP1, EFEMP2, EFHB, EFHC1, EFHD1, EFHD2, EFL1, EFNA1, EFNA3, EFNA4, EFNA5, EFNB1, EFNB2, EFNB3, EFR3A, EFR3B,
EFTUD2, EGFL8, EGFLAM, EGFR, EGLN2, EGLN3, EGR1, EGR2, EGR3, EHBP1, EHBP1L1, EHD1, EHD2, EHD4, EHF, EHHADH, EHMT1, EHMT2, EID1, EIF1, EIF1AD, EIF1AX, EIF1B, EIF2A, EIF2AK2,
EIF2AK3, EIF2AK4, EIF2B1, EIF2B2, EIF2B3, EIF2B4, EIF2B5, EIF2D, EIF2S1, EIF2S2, EIF2S3, EIF3A, EIF3B, EIF3D, EIF3F, EIF3G, EIF3H, EIF3I, EIF3J, EIF3K, EIF3L, EIF3M, EIF4A1, EIF4A2, EIF4A3,
EIF4B, EIF4E, EIF4E1B, EIF4E2, EIF4E3, EIF4EBP1, EIF4EBP2, EIF4ENIF1, EIF4G1, EIF4G2, EIF4G3, EIF4H, EIF5, EIF5A, EIF5A2, EIF6, EIPR1, ELAC2, ELAPOR1, ELAPOR2, ELAVL1, ELAVL2, ELAVL3, ELF1, ELF2,
ELF4, ELFN1, ELFN2, ELK1, ELK3, ELK4, ELL, ELL2, ELL3, ELMO2, ELMO3, ELMOD1, ELMOD2, ELMOD3, ELN, ELOA, ELOB, ELOC, ELOF1, ELOVL1, ELOVL2, ELOVL3, ELOVL4, ELOVL5, ELOVL6,
ELOVL7, ELP1, ELP2, ELP5, ELSPBP1, EMB, EMC1, EMC10, EMC2, EMC3, EMC4, EMC6, EMC7, EMC8, EMC9, EMD, EME1, EME2, EMG1, EMID1, EMILIN1, EMILIN2, EML1, EML2, EML3,
EML4, EML5, EML6, EMP2, EMP3, EMX1, EMX2, EN1, EN2, ENAH, ENC1, ENDOD1, ENDOV, ENG, ENGASE, ENHO, ENKD1, ENKUR, ENO1, ENO2, ENO3, ENOPH1, ENOX1, ENPEP, ENPP1,
ENPP2, ENPP3, ENPP4, ENPP5, ENTPD2, ENTPD4, ENTPD6, ENTPD7, ENTPD8, ENTR1, ENTREP1, ENTREP2, ENTREP3, ENY2, EOGT, EOLA1, EOLA2, EP300, EP400, EP400P1, EPAS1, EPB41, EPB41L1, EPB41L2, EPB41L3,
EPB41L4A, EPB41L4B, EPC1, EPC2, EPCAM, EPDR1, EPG5, EPHA10, EPHA2, EPHA3, EPHA4, EPHA5, EPHA6, EPHA7, EPHA8, EPHB1, EPHB2, EPHB3, EPHB4, EPHB6, EPHX1, EPHX2, EPM2A, EPM2AIP1, EPN1,
EPN2, EPN3, EPOR, EPPK1, EPS15, EPS15L1, EPS8, EPS8L1, EPS8L2, EPS8L3, ERAL1, ERAP1, ERBB2, ERBB3, ERBB4, ERBIN, ERC1, ERC2, ERCC1, ERCC2, ERCC3, ERCC4, ERCC5, ERCC6L, ERCC6L2,
ERCC8, ERF, ERFE, ERG, ERG28, ERGIC1, ERGIC3, ERH, ERI1, ERI2, ERICH1, ERICH5, ERICH6B, ERLEC1, ERLIN1, ERLIN2, ERMAP, ERMARD, ERMP1, ERN1, ERN2, ERO1A, ERO1B, ERP29, ERP44,
ERRFI1, ERVFRD-1, ERVK3-1, ESAM, ESCO1, ESCO2, ESD, ESF1, ESPL1, ESPN, ESR1, ESR2, ESRP2, ESRRA, ESRRB, ESS2, ESYT1, ESYT2, ETAA1, ETF1, ETFB, ETFDH, ETFRF1, ETHE1, ETNK1,
ETNK2, ETNPPL, ETS1, ETS2, ETV1, ETV2, ETV3, ETV4, ETV5, ETV6, EVA1A, EVA1B, EVA1C, EVC, EVC2, EVI5, EVI5L, EVL, EVPL, EVPLL, EWSR1, EXD1, EXD2, EXD3, EXO1,
EXO5, EXOC2, EXOC3, EXOC3L2, EXOC3L4, EXOC4, EXOC5, EXOC6, EXOC6B, EXOC7, EXOC8, EXOG, EXOSC1, EXOSC3, EXOSC4, EXOSC5, EXOSC6, EXOSC7, EXOSC8, EXOSC9, EXPH5, EXT1, EXT2, EXTL2, EXTL3,
EYA1, EYA2, EYA3, EYA4, EZH1, EZH2, EZR, F11R, F12, F2R, F2RL1, F2RL3, F3, F5, F8, FA2H, FAABTP, FAAH, FAAP100, FAAP20, FAAP24, FABP3, FABP5, FADS1, FADS2,
FADS3, FAF1, FAF2, FAHD1, FAIM, FAIM2, FAM107B, FAM110A, FAM110B, FAM111A, FAM111B, FAM114A2, FAM117A, FAM117B, FAM120A, FAM120AOS, FAM120B, FAM120C, FAM124A, FAM131A, FAM131B, FAM131C, FAM133A, FAM133B, FAM135A,
FAM13A, FAM13B, FAM13C, FAM149A, FAM149B1, FAM151B, FAM161A, FAM161B, FAM162A, FAM167A, FAM168A, FAM168B, FAM169A, FAM171A1, FAM171A2, FAM171B, FAM174A, FAM174B, FAM174C, FAM177A1, FAM178B, FAM181A, FAM181B, FAM182B, FAM184A,
FAM184B, FAM185A, FAM186A, FAM187A, FAM187B, FAM193A, FAM193B, FAM199X, FAM204A, FAM20A, FAM20C, FAM216A, FAM217B, FAM219A, FAM219B, FAM220A, FAM221A, FAM221B, FAM222A, FAM222B, FAM228B, FAM234A, FAM234B, FAM237B, FAM241B,
FAM24B, FAM32A, FAM3A, FAM3C, FAM43B, FAM47E, FAM50A, FAM50B, FAM53A, FAM53B, FAM53C, FAM76A, FAM76B, FAM78A, FAM78B, FAM81A, FAM86B1, FAM86C1P, FAM89A, FAM89B, FAM8A1, FAM91A1, FAN1, FANCA, FANCB,
FANCC, FANCD2OS, FANCE, FANCG, FANCI, FANCL, FANK1, FAR1, FAR2, FARP1, FARP2, FARS2, FARSB, FAS, FASLG, FASN, FASTK, FASTKD1, FASTKD2, FASTKD3, FASTKD4, FASTKD5, FAT1, FAT2, FAU,
FAXC, FAXDC2, FBF1, FBH1, FBL, FBLL1, FBLN1, FBLN5, FBN1, FBN2, FBN3, FBRS, FBRSL1, FBXL12, FBXL13, FBXL14, FBXL15, FBXL16, FBXL17, FBXL18, FBXL19, FBXL2, FBXL20, FBXL3, FBXL5,
FBXL6, FBXL7, FBXL8, FBXL9P, FBXO10, FBXO11, FBXO15, FBXO16, FBXO17, FBXO2, FBXO21, FBXO22, FBXO24, FBXO25, FBXO27, FBXO28, FBXO3, FBXO30, FBXO31, FBXO32, FBXO33, FBXO34, FBXO36, FBXO38, FBXO39,
FBXO4, FBXO41, FBXO42, FBXO44, FBXO45, FBXO46, FBXO48, FBXO5, FBXO6, FBXO7, FBXO9, FBXW11, FBXW2, FBXW5, FBXW7, FBXW8, FBXW9, FCGR2A, FCGRT, FCHO1, FCHO2, FCHSD1, FCHSD2, FCMR, FCRLA,
FCRLB, FCSK, FDFT1, FDPS, FDX1, FDX2, FECH, FEM1B, FEM1C, FEN1, FER, FERMT1, FERMT2, FERRY3, FES, FEZ1, FEZF1, FEZF2, FGD1, FGD3, FGD6, FGF1, FGF10, FGF11, FGF12,
FGF13, FGF14, FGF18, FGF19, FGF2, FGF22, FGF5, FGF8, FGF9, FGFBP3, FGFR1, FGFR1OP2, FGFR2, FGFR3, FGFR4, FGFRL1, FGGY, FGR, FH, FHAD1, FHDC1, FHIP1A, FHIP1B, FHIP2A, FHIP2B,
FHIT, FHL1, FHL2, FHL3, FHOD1, FHOD3, FIBCD1, FIBP, FICD, FIG4, FIGN, FIGNL1, FILIP1L, FIP1L1, FIRRM, FIS1, FITM2, FIZ1, FJX1, FKBP10, FKBP15, FKBP1A, FKBP1B, FKBP2, FKBP3,
FKBP4, FKBP5, FKBP7, FKBP8, FKBPL, FKRP, FKTN, FLAD1, FLCN, FLI1, FLII, FLNA, FLOT1, FLOT2, FLRT2, FLRT3, FLT1, FLT3, FLT3LG, FLT4, FLVCR1, FLVCR2, FLYWCH1, FLYWCH2, FMC1,
FMN1, FMN2, FMNL1, FMNL2, FMNL3, FMO5, FMR1, FN1, FN3KRP, FNBP1, FNBP1L, FNBP4, FNDC1, FNDC11, FNDC3A, FNDC3B, FNDC4, FNDC5, FNDC7, FNIP1, FNIP2, FNTA, FNTB, FOCAD, FOLR1,
FOLR3, FOS, FOSB, FOSL1, FOSL2, FOXA1, FOXA2, FOXA3, FOXB1, FOXC1, FOXC2, FOXD1, FOXD2, FOXD3, FOXE3, FOXF1, FOXG1, FOXI3, FOXJ1, FOXJ2, FOXJ3, FOXK1, FOXK2, FOXL1, FOXM1,
FOXN1, FOXN2, FOXN3, FOXN4, FOXO1, FOXO3, FOXO6, FOXP1, FOXP2, FOXP4, FOXQ1, FOXRED1, FOXRED2, FOXS1, FPGS, FPGT, FRA10AC1, FRAS1, FRAT1, FRAT2, FREM1, FREM2, FRG1, FRMD1, FRMD3,
FRMD4A, FRMD4B, FRMD5, FRMD6, FRMD8, FRMPD1, FRRS1, FRS2, FRS3, FRY, FRYL, FRZB, FSAF1, FSBP, FSCN1, FSD1L, FST, FSTL1, FSTL3, FSTL4, FSTL5, FTCD, FTH1, FTO, FTSJ1,
FTSJ3, FUBP3, FUCA1, FUNDC1, FUNDC2, FUOM, FURIN, FUS, FUT8, FUZ, FXN, FXR2, FXYD1, FXYD3, FXYD4, FXYD5, FXYD6, FXYD7, FYCO1, FYN, FYRD1, FYTTD1, FZD1, FZD2, FZD4,
FZD5, FZD7, FZD8, FZD9, FZR1, G0S2, G2E3, G3BP1, G3BP2, G6PC3, G6PD, GAA, GAB1, GAB4, GABARAP, GABARAPL1, GABBR1, GABBR2, GABPA, GABPB1, GABPB2, GABRA2, GABRA4, GABRB1, GABRB2,
GABRB3, GABRE, GABRP, GABRQ, GABRR1, GAD1, GAD2, GADD45A, GADD45B, GADD45G, GAK, GAL, GAL3ST1, GALE, GALK1, GALK2, GALNS, GALNT1, GALNT10, GALNT11, GALNT12, GALNT13, GALNT14, GALNT16, GALNT18,
GALNT2, GALNT3, GALNT4, GALNT6, GALNT8, GALNT9, GALNTL5, GALR1, GALR3, GALT, GAN, GANC, GAPDH, GAPVD1, GAR1, GAREM1, GAREM2, GARIN5A, GARNL3, GARRE1, GART, GAS1, GAS2, GAS2L1, GAS2L3,
GAS6, GAS7, GASK1A, GATA1, GATA2, GATA3, GATA4, GATA6, GATAD2A, GATAD2B, GATB, GATC, GATD1, GATD3, GATD3B, GATM, GBA1, GBA2, GBGT1, GBX1, GBX2, GCA, GCAT, GCC1, GCC2,
GCDH, GCFC2, GCGR, GCH1, GCHFR, GCK, GCLC, GCLM, GCM2, GCN1, GCNA, GCNT1, GCNT2, GCNT4, GCSH, GDAP1, GDAP1L1, GDAP2, GDE1, GDF1, GDF10, GDF11, GDF15, GDF5, GDF6,
GDF9, GDI1, GDI2, GDNF, GDPD1, GDPD2, GDPD5, GDPGP1, GEM, GEMIN4, GEMIN5, GEMIN6, GEMIN7, GEMIN8, GEN1, GET1, GET3, GET4, GFAP, GFER, GFI1, GFI1B, GFM1, GFM2, GFOD1,
GFOD2, GFPT1, GFPT2, GFRA1, GFRA2, GFUS, GFY, GGA1, GGA3, GGACT, GGCT, GGCX, GGH, GGN, GGNBP2, GGPS1, GGT1, GGT5, GGT6, GGT7, GH2, GHDC, GHITM, GHR, GID4,
GID8, GIGYF1, GIGYF2, GIN1, GINS1, GINS2, GINS3, GINS4, GIPC1, GIPR, GIT1, GIT2, GJA3, GJA4, GJA5, GJB1, GJB2, GJB3, GJB4, GJC1, GJC2, GJC3, GJD2, GK, GK5,
GKAP1, GLA, GLB1, GLB1L, GLCCI1, GLCE, GLDC, GLDN, GLE1, GLG1, GLI1, GLI2, GLI3, GLI4, GLIPR1, GLIPR1L1, GLIPR1L2, GLIPR2, GLIS1, GLIS2, GLIS3, GLMP, GLO1, GLRA3, GLRB,
GLRX, GLRX2, GLRX3, GLRX5, GLS, GLS2, GLT8D1, GLT8D2, GLTP, GLUD1, GLUL, GLYATL1, GLYCTK, GLYR1, GM2A, GMCL1, GMEB1, GMEB2, GMFB, GMFG, GMIP, GMNC, GMNN, GMPPA, GMPPB,
GMPR, GMPR2, GMPS, GNA11, GNA12, GNA13, GNA14, GNAI1, GNAI2, GNAI3, GNAL, GNAO1, GNAQ, GNAS, GNB1, GNB1L, GNB2, GNB5, GNE, GNG10, GNG11, GNG12, GNG3, GNG4, GNG5,
GNG7, GNG8, GNGT1, GNGT2, GNL1, GNL2, GNL3, GNL3L, GNPAT, GNPDA1, GNPDA2, GNPNAT1, GNPTG, GNS, GOLGA3, GOLGA4, GOLGA6L9, GOLGA7, GOLGA7B, GOLGA8B, GOLGB1, GOLIM4, GOLM1, GOLM2, GOLPH3,
GOLPH3L, GOLT1A, GOLT1B, GON4L, GON7, GOPC, GORAB, GORASP1, GORASP2, GOT1, GOT2, GP1BB, GPA33, GPAA1, GPALPP1, GPAM, GPANK1, GPAT3, GPAT4, GPATCH1, GPATCH11, GPATCH2L, GPATCH3, GPATCH8, GPBP1L1,
GPC1, GPC2, GPC4, GPC5, GPCPD1, GPD1, GPD1L, GPD2, GPER1, GPHA2, GPHN, GPHRB, GPI, GPIHBP1, GPKOW, GPLD1, GPM6A, GPM6B, GPN1, GPN3, GPNMB, GPR107, GPR108, GPR12, GPR132,
GPR137, GPR137B, GPR137C, GPR146, GPR148, GPR153, GPR155, GPR157, GPR158, GPR160, GPR161, GPR162, GPR173, GPR176, GPR180, GPR19, GPR20, GPR21, GPR27, GPR3, GPR35, GPR37, GPR39, GPR55, GPR63,
GPR68, GPR78, GPR83, GPR85, GPRASP1, GPRASP2, GPRC5A, GPRC5B, GPRC5C, GPRIN1, GPRIN2, GPRIN3, GPS1, GPS2, GPSM1, GPSM2, GPSM3, GPT, GPT2, GPX1, GPX3, GPX4, GPX5, GRAMD1A, GRAMD1B,
GRAMD1C, GRAMD2A, GRAMD2B, GRAMD4, GRB10, GRB14, GRB2, GRB7, GREB1L, GREP1, GRHL1, GRHL3, GRHPR, GRIA1, GRIA2, GRIA3, GRID1, GRIK3, GRIK4, GRIK5, GRIN1, GRIN2A, GRIN2B, GRIN2D, GRIN3A,
GRIN3B, GRINA, GRIP2, GRK3, GRK5, GRK6, GRM1, GRM2, GRM4, GRM5, GRM7, GRM8, GRN, GRP, GRPEL1, GRPEL2, GRSF1, GRTP1, GSAP, GSC, GSDMA, GSDME, GSE1, GSG1L, GSK3A,
GSK3B, GSKIP, GSN, GSPT1, GSPT2, GSR, GSS, GSTA1, GSTA2, GSTA5, GSTCD, GSTK1, GSTM2, GSTM3, GSTO1, GSTP1, GSTZ1, GTF2B, GTF2E1, GTF2E2, GTF2F1, GTF2F2, GTF2H2C, GTF2H3, GTF2H4,
GTF2H5, GTF2I, GTF2IRD1, GTF2IRD2B, GTF3A, GTF3C1, GTF3C2, GTF3C4, GTF3C5, GTF3C6, GTPBP1, GTPBP10, GTPBP2, GTPBP3, GTPBP6, GTPBP8, GTSE1, GUCA1A, GUCD1, GUCY1A1, GUCY1A2, GUCY1B1, GUF1, GUK1, GULP1,
GUSB, GVQW3, GXYLT1, GXYLT2, GYG1, GYS1, GZF1, GZMB, GZMM, H1-2, H2AC11, H2AC12, H2AC21, H2AC25, H2AC4, H2AZ1, H2BC11, H2BC12, H2BC26, H2BC4, H2BC5, H3-3A, H3C1, H4C1, H6PD,
HAAO, HABP4, HACD2, HACD3, HACE1, HACL1, HACL2, HADH, HADHA, HADHB, HAGH, HAGHL, HAMP, HAND1, HAP1, HAPLN1, HAPLN2, HAPLN3, HAPSTR1, HARBI1, HARS1, HARS2, HAS1, HAS2, HAS3,
HAT1, HAUS1, HAUS2, HAUS3, HAUS4, HAUS5, HAUS7, HAUS8, HAVCR2, HAX1, HBA1, HBEGF, HBP1, HBS1L, HCCS, HCFC1, HCFC1R1, HCFC2, HCN2, HCN3, HCN4, HCRTR1, HCST, HDAC10, HDAC11,
HDAC2, HDAC3, HDAC4, HDAC5, HDAC6, HDAC7, HDAC9, HDDC2, HDGF, HDGFL2, HDGFL3, HDHD2, HDHD3, HDHD5, HDIP1, HDLBP, HEATR3, HEATR5A, HEATR5B, HEBP1, HEBP2, HECA, HECTD1, HECTD2, HECTD3,
HECTD4, HECW1, HECW2, HEG1, HELLS, HELQ, HELZ, HELZ2, HEMK1, HEMK2, HERC1, HERC3, HERC4, HERC5, HERPUD1, HERPUD2, HES4, HES6, HES7, HEXA, HEXB, HEXD, HEXIM1, HEXIM2, HEY1,
HEY2, HEYL, HGFAC, HGH1, HGS, HGSNAT, HHAT, HHATL, HHIP, HHIPL1, HHIPL2, HIBADH, HIBCH, HIC1, HID1, HIF1A, HIF1AN, HIGD1A, HIGD2B, HIKESHI, HILPDA, HINFP, HINT2, HIP1, HIP1R,
HIPK1, HIPK2, HIPK3, HIRA, HIRIP3, HIVEP1, HIVEP2, HIVEP3, HJV, HK1, HK2, HKDC1, HLA-A, HLA-B, HLA-DMA, HLA-DMB, HLA-DOA, HLA-DPA1, HLA-DPB1, HLA-DRB1, HLA-DRB5, HLA-F, HLCS, HLF, HLTF,
HLX, HMBOX1, HMBS, HMCES, HMCN1, HMCN2, HMG20A, HMG20B, HMGA1, HMGA2, HMGB1, HMGB2, HMGB3, HMGCL, HMGCLL1, HMGCR, HMGCS1, HMGCS2, HMGN1, HMGN2, HMGN3, HMGN4, HMGN5, HMGXB3, HMMR,
HMOX1, HMOX2, HMSD, HMX1, HMX2, HMX3, HNF4G, HNRNPA0, HNRNPA1, HNRNPA2B1, HNRNPA3, HNRNPAB, HNRNPC, HNRNPD, HNRNPDL, HNRNPF, HNRNPH1, HNRNPH2, HNRNPH3, HNRNPK, HNRNPL, HNRNPLL, HNRNPM, HNRNPR, HNRNPU,
HNRNPUL1, HNRNPUL2, HNRNPUL2-BSCL2, HOGA1, HOMER1, HOMER2, HOMEZ, HOOK1, HOOK2, HOOK3, HOPX, HOXA1, HOXA10, HOXA11, HOXA13, HOXA2, HOXA4, HOXA5, HOXA6, HOXA7, HOXA9, HOXB13, HOXB2, HOXB3, HOXB6,
HOXB7, HOXB8, HOXB9, HOXC10, HOXC11, HOXC13, HOXC4, HOXC6, HOXC9, HOXD1, HOXD10, HOXD11, HOXD13, HOXD8, HP1BP3, HPCA, HPCAL1, HPCAL4, HPF1, HPGD, HPN, HPRT1, HPS1, HPS3, HPS4,
HPS6, HPSE, HPSE2, HR, HRAS, HRC, HRCT1, HRH1, HRH2, HRH3, HRK, HS2ST1, HS3ST1, HS3ST2, HS3ST3A1, HS3ST3B1, HS3ST5, HS3ST6, HS6ST1, HS6ST3, HSBP1, HSBP1L1, HSCB, HSD11B1, HSD11B1L,
HSD11B2, HSD17B1, HSD17B10, HSD17B11, HSD17B12, HSD17B14, HSD17B4, HSD17B6, HSD17B7, HSD17B8, HSD3B7, HSDL1, HSDL2, HSF1, HSF2BP, HSP90AA1, HSP90AB1, HSP90B1, HSPA12A, HSPA13, HSPA14, HSPA1A, HSPA1B, HSPA2, HSPA4,
HSPA4L, HSPA5, HSPA6, HSPA8, HSPA9, HSPB1, HSPB6, HSPB7, HSPB9, HSPBAP1, HSPBP1, HSPD1, HSPE1, HSPE1-MOB4, HSPG2, HSPH1, HTATIP2, HTATSF1, HTD2, HTR3A, HTR4, HTR5A, HTR6, HTR7, HTRA1,
HTRA2, HTRA3, HTT, HUNK, HUS1, HUWE1, HVCN1, HYAL2, HYCC1, HYCC2, HYI, HYLS1, HYOU1, HYPK, IAH1, IARS1, IARS2, IBA57, IBTK, ICA1L, ICAM3, ICAM4, ICAM5, ICE1, ICE2,
ICMT, ID1, ID2, ID3, ID4, IDH1, IDH2, IDH3A, IDH3B, IDI1, IDNK, IDO1, IDS, IDUA, IER2, IER3, IER3IP1, IFFO1, IFFO2, IFI27L2, IFI30, IFI6, IFIT5, IFITM1, IFITM10,
IFNAR1, IFNAR2, IFNGR1, IFNGR2, IFNL1, IFRD1, IFRD2, IFT122, IFT140, IFT20, IFT22, IFT25, IFT27, IFT38, IFT52, IFT54, IFT70B, IFT74, IFT80, IFT81, IFT88, IFTAP, IGBP1, IGDCC3, IGF1R,
IGF2, IGF2BP1, IGF2BP2, IGF2BP3, IGF2R, IGFBP2, IGFBP3, IGFBP6, IGFBP7, IGFL2, IGFL4, IGFLR1, IGFN1, IGHD3-9, IGHD6-19, IGHMBP2, IGLV1-44, IGLV1-47, IGLV2-8, IGLV7-46, IGSF1, IGSF11, IGSF22, IGSF3, IGSF8,
IGSF9, IGSF9B, IHH, IK, IKBIP, IKBKB, IKBKE, IKBKG, IKZF2, IKZF3, IKZF4, IKZF5, IL10RA, IL10RB, IL11, IL11RA, IL12A, IL12B, IL12RB1, IL12RB2, IL13, IL13RA1, IL15, IL15RA, IL17B,
IL17RA, IL17RB, IL17RC, IL17RD, IL17REL, IL18R1, IL1R1, IL1RAP, IL1RAPL2, IL1RN, IL21R, IL23A, IL24, IL27RA, IL2RB, IL2RG, IL32, IL34, IL4I1, IL4R, IL5, IL5RA, IL6, IL6R, IL6ST,
IL9R, ILDR1, ILDR2, ILF2, ILF3, ILK, ILRUN, IMMP2L, IMMT, IMP3, IMP4, IMPA2, IMPACT, IMPDH1, IMPDH2, IMPG1, INAFM1, INAVA, INCA1, INCENP, INF2, ING1, ING2, ING3, ING4,
ING5, INHA, INHBB, INHBE, INIP, INKA2, INMT, INO80, INO80B, INO80B-WBP1, INO80C, INO80E, INPP1, INPP4A, INPP4B, INPP5A, INPP5B, INPP5E, INPP5J, INPP5K, INPPL1, INSIG1, INSIG2, INSL4, INSM1,
INSM2, INSR, INSYN1, INSYN2A, INTS1, INTS10, INTS11, INTS12, INTS13, INTS14, INTS15, INTS2, INTS3, INTS4, INTS5, INTS6, INTS6L, INTS8, INTS9, INTU, INVS, IP6K1, IP6K2, IPMK, IPO11,
IPO13, IPO4, IPO5, IPO7, IPO8, IPO9, IQANK1, IQCB1, IQCC, IQCE, IQCF5, IQCH, IQCK, IQCM, IQCN, IQGAP1, IQGAP2, IQGAP3, IQSEC1, IQSEC2, IQSEC3, IQUB, IRAK1, IRAK2, IRAK4,
IREB2, IRF1, IRF2, IRF2BP2, IRF2BPL, IRF3, IRF4, IRF5, IRF6, IRF8, IRF9, IRGC, IRGQ, IRS1, IRS2, IRS4, IRX3, IRX4, IRX5, IRX6, ISCA1, ISCA2, ISG15, ISG20, ISG20L2,
ISL1, ISL2, ISLR, ISLR2, ISM1, ISM2, ISOC1, ISOC2, IST1, ISX, ISY1, ISYNA1, ITCH, ITFG1, ITFG2, ITGA1, ITGA11, ITGA2, ITGA2B, ITGA3, ITGA4, ITGA5, ITGA6, ITGA7, ITGA9,
ITGAE, ITGAL, ITGAM, ITGAV, ITGAX, ITGB1, ITGB1BP1, ITGB2, ITGB3, ITGB3BP, ITGB4, ITGB5, ITGB6, ITGB8, ITIH3, ITIH4, ITIH5, ITK, ITPA, ITPK1, ITPKA, ITPR1, ITPRID2, ITPRIP, ITPRIPL1,
ITPRIPL2, ITSN1, ITSN2, IVD, IVNS1ABP, IWS1, IZUMO1, IZUMO2, IZUMO4, JADE1, JADE2, JADE3, JAG1, JAG2, JAGN1, JAK2, JAKMIP1, JAKMIP2, JARID2, JAZF1, JCAD, JDP2, JKAMP, JMJD1C, JMJD4,
JMJD6, JMJD7, JMJD8, JMY, JOSD1, JOSD2, JPH1, JPH3, JPH4, JPT1, JPT2, JRK, JRKL, JTB, JUN, JUNB, JUND, JUP, KALRN, KANK1, KANK2, KANK3, KANK4, KANSL1, KANSL1L,
KANSL2, KANSL3, KANTR, KARS1, KAT2A, KAT2B, KAT5, KAT6A, KAT6B, KAT7, KAT8, KATNA1, KATNAL1, KATNAL2, KATNB1, KATNBL1, KATNIP, KAZALD1, KAZN, KBTBD11, KBTBD2, KBTBD3, KBTBD4, KBTBD6, KBTBD7,
KBTBD8, KCMF1, KCNA1, KCNA2, KCNA3, KCNA4, KCNA5, KCNA6, KCNAB1, KCNAB2, KCNAB3, KCNB1, KCNB2, KCNC1, KCNC2, KCNC3, KCNC4, KCND1, KCND2, KCND3, KCNG1, KCNG3, KCNH1, KCNH2, KCNH3,
KCNH4, KCNH5, KCNH6, KCNH7, KCNH8, KCNIP1, KCNIP2, KCNIP3, KCNJ10, KCNJ11, KCNJ2, KCNJ3, KCNJ4, KCNJ5, KCNJ5-AS1, KCNJ6, KCNJ8, KCNK1, KCNK10, KCNK12, KCNK13, KCNK2, KCNK4, KCNK5, KCNK6,
KCNK7, KCNMA1, KCNMB4, KCNN1, KCNN2, KCNN3, KCNN4, KCNQ1, KCNQ2, KCNQ3, KCNQ4, KCNQ5, KCNS1, KCNS2, KCNS3, KCNT1, KCNT2, KCNV1, KCP, KCTD1, KCTD10, KCTD11, KCTD12, KCTD13, KCTD14,
KCTD15, KCTD16, KCTD17, KCTD18, KCTD19, KCTD2, KCTD3, KCTD5, KCTD6, KCTD7, KCTD9, KDELR1, KDELR3, KDF1, KDM1A, KDM1B, KDM2A, KDM2B, KDM3A, KDM3B, KDM4B, KDM4C, KDM4D, KDM5A, KDM5B,
KDM5C, KDM6A, KDM6B, KDM7A, KDM8, KDR, KDSR, KEAP1, KGD4, KHDC1, KHDC4, KHDRBS1, KHDRBS3, KHK, KHNYN, KHSRP, KIAA0040, KIAA0232, KIAA0319, KIAA0319L, KIAA0513, KIAA0586, KIAA0753, KIAA0825, KIAA0930,
KIAA1143, KIAA1191, KIAA1217, KIAA1328, KIAA1549, KIAA1586, KIAA1614, KIAA1671, KIAA1755, KIAA1958, KIAA2012, KIAA2013, KICS2, KIF11, KIF12, KIF13A, KIF13B, KIF14, KIF15, KIF16B, KIF17, KIF18A, KIF18B, KIF1A, KIF1B,
KIF1C, KIF20A, KIF20B, KIF21A, KIF21B, KIF22, KIF23, KIF26A, KIF26B, KIF27, KIF2A, KIF2C, KIF3A, KIF3B, KIF3C, KIF4A, KIF5A, KIF5B, KIF5C, KIF6, KIF7, KIF9, KIFAP3, KIFBP, KIFC1,
KIFC2, KIFC3, KIN, KIRREL1, KIRREL2, KIRREL3, KISS1, KISS1R, KL, KLC1, KLC2, KLC3, KLC4, KLF10, KLF11, KLF13, KLF14, KLF16, KLF2, KLF3, KLF4, KLF5, KLF6, KLF7, KLHDC10,
KLHDC2, KLHDC3, KLHDC4, KLHDC7B, KLHDC8A, KLHDC8B, KLHDC9, KLHL11, KLHL12, KLHL13, KLHL14, KLHL17, KLHL18, KLHL2, KLHL20, KLHL21, KLHL22, KLHL23, KLHL24, KLHL25, KLHL26, KLHL27, KLHL28, KLHL29, KLHL3,
KLHL32, KLHL36, KLHL4, KLHL40, KLHL42, KLHL5, KLHL7, KLHL8, KLK1, KLK10, KLK11, KLK13, KLK2, KLK3, KLK5, KLK6, KLK7, KLK8, KLLN, KLRG1, KLRG2, KMT2A, KMT2B, KMT2C, KMT2D,
KMT2E, KMT5A, KMT5B, KMT5C, KNCN, KNDC1, KNL1, KNOP1, KNSTRN, KNTC1, KPNA1, KPNA2, KPNA3, KPNA4, KPNA5, KPNB1, KPTN, KRABD2, KRABD3, KRABD4, KRABD5, KRAS, KRCC1, KREMEN2, KRI1,
KRIT1, KRR1, KRT10, KRT10-AS1, KRT13, KRT14, KRT15, KRT16, KRT17, KRT18, KRT19, KRT32, KRT4, KRT5, KRT6A, KRT7, KRT73, KRT78, KRT8, KRT80, KRT86, KRT9, KRTAP10-10, KRTAP10-2, KRTAP10-3,
KRTAP10-4, KRTAP10-9, KRTAP6-1, KRTCAP2, KRTDAP, KSR1, KSR2, KTN1, KXD1, KYAT1, L1CAM, L3HYPDH, L3MBTL1, L3MBTL2, L3MBTL3, LACC1, LACTB2, LAD1, LAGE3, LAIR1, LAMA1, LAMA3, LAMA4, LAMA5, LAMB1,
LAMB2, LAMB3, LAMB4, LAMC1, LAMC3, LAMP1, LAMP3, LAMTOR1, LAMTOR2, LAMTOR4, LAMTOR5, LANCL1, LANCL2, LANCL3, LAP3, LAPTM4A, LAPTM5, LARGE1, LARGE2, LARP1, LARP1B, LARP4, LARP4B, LARP6, LARP7,
LARS1, LARS2, LAS1L, LASP1, LAT2, LATS1, LATS2, LAYN, LBH, LBHD1, LBR, LBX1, LBX2, LCA5L, LCAT, LCE1C, LCK, LCLAT1, LCMT1, LCN10, LCN12, LCN15, LCN8, LCOR, LCORL,
LCP1, LDAF1, LDB1, LDHA, LDHB, LDHC, LDLR, LDLRAD4, LDLRAP1, LEAP2, LEF1, LEFTY1, LEFTY2, LEKR1, LEMD1, LEMD2, LEMD3, LENG1, LENG8, LEPR, LEPROT, LEPROTL1, LETM1, LETM2, LETMD1,
LFNG, LGALS1, LGALS2, LGALS3, LGALS3BP, LGALS7, LGALS8, LGALSL, LGI1, LGI2, LGI3, LGI4, LGMN, LGR4, LGR5, LHB, LHFPL2, LHFPL3, LHFPL5, LHFPL6, LHFPL7, LHPP, LHX1, LHX2, LHX4,
LHX6, LHX9, LIAS, LIF, LIG1, LIG3, LIG4, LILRA2, LIMA1, LIMCH1, LIMD1, LIMD2, LIME1, LIMK1, LIMK2, LIMS1, LIMS2, LIN28B, LIN37, LIN52, LIN54, LIN7A, LIN7B, LIN7C, LIN9,
LINC02898, LINC03040, LINGO1, LINGO3, LINS1, LIPA, LIPE, LIPG, LIPT1, LIPT2, LITAF, LIX1L, LLGL1, LLGL2, LLPH, LMAN1, LMAN1L, LMAN2, LMAN2L, LMBR1, LMBR1L, LMBRD1, LMBRD2, LMCD1, LMF1,
LMF2, LMLN, LMNA, LMNB1, LMNB2, LMNTD1, LMNTD2, LMO1, LMO2, LMO4, LMO7, LMOD1, LMTK1, LMTK2, LMTK3, LNP1, LNPEP, LNPK, LNX2, LOC102724159, LOC102724594, LOC114841037, LOC400499, LOC441493, LOC730098,
LONP1, LONP2, LONRF1, LONRF2, LONRF3, LOX, LOXHD1, LOXL2, LOXL3, LOXL4, LPAR1, LPAR2, LPAR3, LPCAT1, LPCAT3, LPCAT4, LPGAT1, LPIN1, LPIN2, LPIN3, LPL, LPP, LRATD1, LRBA, LRCH1,
LRCH2, LRCH3, LRCH4, LRCOL1, LRFN1, LRFN2, LRFN3, LRFN4, LRGUK, LRIF1, LRIG1, LRIG2, LRIG3, LRMDA, LRP1, LRP10, LRP11, LRP12, LRP2, LRP2BP, LRP3, LRP4, LRP6, LRP8, LRPPRC,
LRR1, LRRC1, LRRC10B, LRRC14, LRRC2, LRRC20, LRRC23, LRRC26, LRRC27, LRRC28, LRRC3, LRRC32, LRRC34, LRRC36, LRRC37A3, LRRC37B, LRRC3B, LRRC4, LRRC41, LRRC42, LRRC45, LRRC46, LRRC47, LRRC49, LRRC4B,
LRRC4C, LRRC52, LRRC58, LRRC59, LRRC61, LRRC63, LRRC7, LRRC71, LRRC74B, LRRC75A, LRRC75B, LRRC8A, LRRC8B, LRRC8C, LRRC8D, LRRC8E, LRRC9, LRRCC1, LRRFIP1, LRRFIP2, LRRIQ3, LRRK1, LRRK2, LRRN1, LRRN2,
LRRTM4, LRSAM1, LRTM2, LRTOMT, LRWD1, LSG1, LSM1, LSM10, LSM11, LSM14A, LSM14B, LSM3, LSM4, LSM5, LSM7, LSM8, LSMEM2, LSP1, LSR, LSS, LST1, LTA4H, LTAP1, LTB4R2, LTBP1,
LTBP2, LTBP3, LTBP4, LTBR, LTC4S, LTK, LTN1, LTO1, LTV1, LUC7L, LUC7L2, LUC7L3, LURAP1, LUZP1, LUZP6, LXN, LY6E, LY6G6E, LY6H, LY6K, LY6L, LY86, LYAR, LYL1, LYNX1,
LYPD1, LYPD3, LYPD5, LYPD6, LYPD6B, LYPLA1, LYPLA2, LYPLAL1, LYRM1, LYRM4, LYRM7, LYRM9, LYSET, LYSMD3, LYSMD4, LYST, LZIC, LZTFL1, LZTR1, LZTS1, LZTS2, LZTS3, M6PR, MAB21L3, MAB21L4,
MACF1, MACIR, MACO1, MACROD1, MACROD2, MACROH2A1, MACROH2A2, MAD1L1, MAD2L1, MAD2L1BP, MAD2L2, MADCAM1, MADD, MAEA, MAEL, MAF, MAF1, MAFB, MAFF, MAFG, MAFK, MAGED1, MAGED2, MAGEF1, MAGI1,
MAGI2, MAGI3, MAGIX, MAGOH, MAGOHB, MAGT1, MAK, MAK16, MAL2, MALSU1, MALT1, MAML1, MAML3, MAMLD1, MAMSTR, MAN1A2, MAN1B1, MAN1C1, MAN2A1, MAN2A2, MAN2B1, MAN2B2, MAN2C1, MANBAL, MANEAL,
MANF, MANSC1, MAOA, MAOB, MAP1A, MAP1B, MAP1LC3B, MAP1LC3C, MAP1S, MAP2, MAP2K1, MAP2K2, MAP2K3, MAP2K4, MAP2K5, MAP2K7, MAP3K1, MAP3K10, MAP3K11, MAP3K12, MAP3K13, MAP3K14, MAP3K15, MAP3K2, MAP3K20,
MAP3K21, MAP3K3, MAP3K4, MAP3K5, MAP3K6, MAP3K7, MAP3K8, MAP3K9, MAP4, MAP4K1, MAP4K2, MAP4K3, MAP4K4, MAP4K5, MAP6, MAP6D1, MAP7, MAP7D1, MAP7D2, MAP7D3, MAP9, MAPK1, MAPK10, MAPK11, MAPK12,
MAPK13, MAPK14, MAPK1IP1L, MAPK3, MAPK4, MAPK6, MAPK7, MAPK8, MAPK8IP1, MAPK8IP2, MAPK8IP3, MAPK9, MAPKAP1, MAPKAPK2, MAPKAPK3, MAPKAPK5, MAPKBP1, MAPRE2, MAPRE3, MAPT, MARCHF10, MARCHF3, MARCHF4, MARCHF5, MARCHF6,
MARCHF7, MARCHF8, MARCHF9, MARCKS, MARF1, MARK1, MARK2, MARK3, MARK4, MARS1, MARS2, MARVELD1, MARVELD2, MARVELD3, MASP2, MAST1, MAST2, MAST3, MAST4, MASTL, MAT2A, MAT2B, MATCAP1, MATCAP2, MATK,
MATN2, MATN3, MATN4, MATR3, MAU2, MAVS, MAX, MAZ, MB, MB21D2, MBD1, MBD2, MBD3, MBD3L1, MBD4, MBD5, MBD6, MBIP, MBLAC1, MBLAC2, MBNL1, MBNL3, MBOAT1, MBOAT2, MBOAT7,
MBP, MBTD1, MBTPS1, MC5R, MCAM, MCAT, MCC, MCCC1, MCCC2, MCEE, MCEMP1, MCF2L, MCF2L2, MCFD2, MCHR1, MCIDAS, MCM10, MCM2, MCM3AP, MCM4, MCM6, MCM7, MCM8, MCM9, MCMBP,
MCOLN1, MCOLN2, MCOLN3, MCPH1, MCRIP1, MCRIP2, MCRS1, MCTP1, MCTP2, MCTS1, MCUB, MCUR1, MDC1, MDFI, MDFIC, MDGA1, MDGA2, MDH1, MDH1B, MDH2, MDK, MDM2, MDM4, MDN1, MDP1,
ME1, ME2, MEA1, MEAF6, MEAK7, MECOM, MECP2, MECR, MED10, MED12L, MED13, MED13L, MED14, MED15, MED16, MED18, MED19, MED20, MED21, MED22, MED23, MED24, MED26, MED28, MED29,
MED30, MED31, MED4, MED6, MED7, MED8, MED9, MEF2A, MEF2B, MEF2C, MEF2D, MEGF10, MEGF11, MEGF6, MEGF8, MEGF9, MEI1, MEIG1, MEIS1, MEIS2, MEIS3, MELK, MELTF, MEMO1, MEN1,
MEOX1, MEPCE, MERTK, MESD, MEST, MET, METAP1, METAP2, METRN, METRNL, METTL1, METTL13, METTL15, METTL16, METTL18, METTL21A, METTL22, METTL23, METTL25, METTL25B, METTL26, METTL27, METTL2A, METTL2B, METTL3,
METTL5, METTL6, METTL8, METTL9, MEX3A, MEX3B, MEX3C, MFAP1, MFAP2, MFAP3, MFAP3L, MFAP4, MFF, MFGE8, MFHAS1, MFN1, MFN2, MFNG, MFSD1, MFSD11, MFSD12, MFSD2A, MFSD2B, MFSD6L, MFSD8,
MGA, MGARP, MGAT1, MGAT2, MGAT3, MGAT4A, MGAT4B, MGAT5, MGAT5B, MGLL, MGME1, MGP, MGRN1, MGST2, MGST3, MIA, MIA3, MIB1, MIB2, MICAL1, MICAL2, MICAL3, MICALL1, MICALL2, MICB,
MICOS10, MICOS10-NBL1, MICOS13, MICU1, MICU2, MICU3, MID1, MID2, MIDEAS, MIDN, MIEF1, MIEF2, MIEN1, MIER1, MIER2, MIER3, MIF, MIF4GD, MIGA1, MIGA2, MIIP, MIMS1, MIMS2, MINDY1, MINDY2,
MINDY3, MINDY4, MINK1, MINPP1, MIP, MIPEP, MIPOL1, MIR9-1HG, MIS12, MIS18A, MISO1, MISP3, MITD1, MIX23, MIXL1, MKI67, MKLN1, MKNK1, MKNK2, MKRN1, MKRN2, MKRN3, MLC1, MLEC, MLF2,
MLH1, MLH3, MLLT1, MLLT10, MLLT3, MLLT6, MLNR, MLPH, MLST8, MLX, MLXIP, MLXIPL, MMAB, MMACHC, MMADHC, MMD, MME, MMEL1, MMGT1, MMP11, MMP15, MMP16, MMP17, MMP2, MMP24,
MMP24OS, MMP25, MMP28, MMP9, MMRN2, MMS19, MMS22L, MMUT, MNAT1, MND1, MNMIP1, MNS1, MNT, MNX1, MOAP1, MOB1A, MOB1B, MOB3A, MOB3B, MOB3C, MOB4, MOCOS, MOCS1, MOCS2, MOGAT2,
MOGAT3, MOGS, MOK, MON1A, MON1B, MON2, MORC2, MORC3, MORC4, MORF4L1, MORF4L2, MORN1, MORN3, MORN4, MORN5, MOSPD1, MOSPD2, MOSPD3, MOV10, MOV10L1, MOXD1, MPC1, MPC1L, MPC2, MPDU1,
MPDZ, MPG, MPHOSPH10, MPHOSPH6, MPHOSPH8, MPHOSPH9, MPI, MPIG6B, MPLKIP, MPND, MPO, MPP1, MPP2, MPP3, MPPE1, MPPED1, MPPED2, MPRIP, MPST, MPV17, MPZ, MPZL1, MRAP2, MRAS, MRC2
